Motor Cortex-cross-species cluster-Layer 5-6 Glutamatergic Neuron, Near-Projecting
Homo sapiens, Enrichr library Azimuth 2023

Set type: marker genes of a cell type
Resource: https://azimuth.hubmapconsortium.org/

Genes (9):
- CBLN2 (cerebellin 2 precursor)
- FER1L6-AS2 (FER1L6 antisense RNA 2)
- LUZP2 (leucine zipper protein 2)
- TLE4 (TLE family member 4, transcriptional corepressor)
- TLL1 (tolloid like 1)
- PDE9A (phosphodiesterase 9A)
- HTR2C (5-hydroxytryptamine receptor 2C)
- CALCRL (calcitonin receptor like receptor)
- KIAA1217 (KIAA1217)
